Organism: Homo sapiens
Source: Enrichr library Rummagene kinases
Set type: gene sets mined from supplementary tables of open-access papers
Resource: https://rummagene.com/

Genes (22):
SP140, EMC3, MMRN1, ATXN7L3B, FAM222A, SP140L, SLC25A40, TMOD2, PRKD2, OCRL, SSH1, RHOJ, ACADSB, RAPGEF1, CALU, LRRC17, PIAS2, SCIN, CDK8, SUCLG2, SHISA5, SYCE2

Set: PMC10363146-41598 2023 38681 MOESM1 ESM.pdf-420-PRKD3 PRKD3
Study: PMC10363146
